# negative regulation of complement activation, alternative pathway

Organism: Homo sapiens
Source: Gene Ontology annotations
Aspect: biological process
Evidence codes: IBA biological aspect of ancestor; IDA direct assay; IPI physical interaction

Any process that stops, prevents, or reduces the frequency, rate or extent of complement activation by the alternative pathway.

Genes annotated directly (3):
- CR1 (complement C3b/C4b receptor 1 (Knops blood group)): involved in, IDA PMID:10531307
- SUSD4 (sushi domain containing 4): involved in, IDA PMID:23482636
- VSIG4 (V-set and immunoglobulin domain containing 4): involved in, IPI with C3 PMID:17051150; IBA

Identifier: GO:0045957
Synonyms: down regulation of complement activation, alternative pathway; down-regulation of complement activation, alternative pathway; downregulation of complement activation, alternative pathway; negative regulation of complement cascade, alternative pathway
Parent terms: is a regulation of complement activation, alternative pathway; is a negative regulation of innate immune response; is a negative regulation of complement activation
Regulates: negatively regulates complement activation, alternative pathway
